Set: sbf1
Species: Homo sapiens
Database: Harmonizome dataset GeneRIF Biological Term Annotations
Description: SET binding factor 1. This gene encodes a member of the protein-tyrosine phosphatase family. However, the encoded protein does not appear to be a catalytically active phosphatase because it lacks several amino acids in the catalytic pocket. This protein contains a Guanine nucleotide exchange factor (GEF) domain which is necessary for its role in growth and differentiation. Mutations in this gene have been associated with Charcot-Marie-Tooth disease 4B3. Pseudogenes of this gene have been defined on chromosomes 1 and 8. [provided by RefSeq, Dec 2014] (NCBI Entrez Gene Database, 6305)
Set type: biological term
Association: gene-biological term associations from literature-supported statements describing functions of genes
Measurement: association by literature curation

Genes (2):
ZNF195, SBF1
